protein phosphatase binding
Macaca mulatta, Gene Ontology annotations

Binding to a protein phosphatase.

Identifier: GO:0019903
Parent terms: is a phosphatase binding
Child terms with annotated genes: protein phosphatase 1 binding (19); protein phosphatase 2B binding (6); protein phosphatase 2A binding (16)
Aspect: molecular function
Evidence codes: IBA biological aspect of ancestor; IEA electronic annotation

Genes annotated directly (2):
- MTMR4 (myotubularin related protein 4): enables, IBA
- STYXL1 (serine/threonine/tyrosine interacting like 1): enables, IEA; IBA

Genes annotated directly: enables, IEA (62):
FLT4, KCNN4, MAP3K5, PTPRT, PIK3R1, CDC27, CDH2, TRAF2, PPP1R3G, STX17, FCRL2, ANAPC4, HSP90B1, STAT6, CDKN1B, TBK1, CSF1R, MARK3, PPP1R3F, ROS1, TMEM86B, AP3B1, YWHAZ, STAT3, GRB2,
ANAPC7, PIK3R2, AMBRA1, LGALS3, FCRL6, VRK3, PPP6R1, EGFR, JAK1, TPRN, ANK1, CD33, ANAPC5, VCP, ITGA1, MAPK14, FBXL2, PDLIM4, MAPK8, RACK1, NEK2, RPA2, PPP6R2, EIF2AK3, BCL2,
PPME1, TRAF3, SHOC2, PPP1R3C, PPP6R3, MET, KIFAP3, SNX3, IQGAP1, LCK, MVP, SKAP1

Genes annotated directly: enables, IBA; IEA (7):
- JUP (junction plakoglobin)
- CLEC12B (C-type lectin domain family 12 member B)
- MTMR3 (myotubularin related protein 3)
- MTMR9 (myotubularin related protein 9)
- CDH5 (cadherin 5)
- CTNNB1 (catenin beta 1)
- CD22 (CD22 molecule)

Further genes annotated to more specific terms (34):
AKAP5, ANKLE2, ARPP19, ATP2B4, BOD1, CTTNBP2NL, DAB2IP, DYNLT4, FER, GNA12, KCNQ1, MFHAS1, NFATC1, PHACTR4, PPP1R10, PPP1R11, PPP1R15A, PPP1R15B, PPP1R3A, PPP1R3B, PPP1R3D, PPP1R3E, PPP3CB, PTPA, SH3RF2,
SLC9A1, SMG5, SMTNL1, SOD1, SPHK1, STRN, STRN3, STRN4, TP53
